Organism: Macaca mulatta
Source: Gene Ontology annotations
Aspect: molecular function
Evidence codes: IEA electronic annotation

Genes annotated directly (2):
- SGPP2: enables, IEA
- SGPP1: enables, IEA

GO term: dihydrosphingosine-1-phosphate phosphatase activity
Catalysis of the reaction: dihydrosphingosine 1-phosphate + H2O = dihydrosphingosine + phosphate.
Identifier: GO:0070780
Synonyms: dihydrosphingosine-1-phosphate phosphohydrolase activity; sphinganine-1-phosphate phosphatase activity
Parent terms: is a phosphatase activity
